Organism: Caenorhabditis elegans
Source: WormEnrichr library KEGG 2019
Set type: genes taking part in a curated pathway

Genes (31):
gln-5, gln-6, W07E11.1, gln-3, unc-25, gln-1, asns-1, gfat-1, gdh-1, glna-1, gta-1, adss-1, alh-6, ddo-1, C32F10.8, ppat-1, T09B4.8, glna-2, got-2.1, glna-3, agxt-1, alh-7, ddo-3, ddo-2, pyr-1,
got-1.2, adsl-1, got-2.2, gln-2, gfat-2, asns-2

Set: Alanine, aspartate and glutamate metabolism
